# anterior neural tube closure

Organism: Homo sapiens
Source: Gene Ontology annotations
Aspect: biological process
Evidence codes: IEA electronic annotation; ISS sequence or structural similarity

The step in the formation of the neural tube, where the paired anterior neural folds are brought together and fuse at the dorsal midline.

Genes annotated directly (1):
- FOLR1 (folate receptor alpha): involved in, ISS; IEA

Identifier: GO:0061713
Parent terms: is a tube closure; part of neural tube closure
